# Eyelid Xanthoma

Organism: Homo sapiens
Source: Harmonizome dataset DisGeNET Gene-Disease Associations
Set type: disease
Association: gene-disease associations curated from genetic association studies
Measurement: genetic association by data aggregation from genome-wide association and other genetic association studies

Genes (18):
G6PC1, APOA2, ABCG5, CEACAM5, GPC1, CD163, PPP1R17, ABCG8, CYP27A1, LDLR, GHR, JPH3, APOE, PTGS1, TTPA, EPHX2, APOB, SLC37A4

Link: https://www.disgenet.org/browser/0/1/0/C0155210
